Organism: Homo sapiens
Source: Harmonizome dataset GeneRIF Biological Term Annotations
Set type: biological term
Association: gene-biological term associations from literature-supported statements describing functions of genes
Measurement: association by literature curation

Genes (398):
ABCA1 ABL1 ACKR5 ADAM17 ADIPOQ ADM ADORA3 ADRB2 AGER AGT AGTR1 AIF1 AKT1 ALK AMFR ANGPT1 ANXA2 APC APP AREG ASIC1 AXL AZU1 BCL2 BDNF
BMP2 BMP4 BMP7 BTC CALCRL CASR CCK CCKBR CCL2 CCL20 CCL22 CCL5 CCN1 CCN2 CCR2 CCR4 CCR7 CD1D CD40 CD40LG CD44 CD47 CDKN1B CFLAR CFTR
CGA CHIA CHRM3 CLDN2 CLEC11A CNR1 COMP CSF1 CSF1R CSF2 CSF3 CTNNB1 CXCL1 CXCL10 CXCL12 CXCL14 CXCL8 CXCR1 CXCR2 CXCR3 CXCR4 CYP19A1 CYP27B1 CYSLTR2 DIABLO
DKK3 DNMT3A DNMT3B DPP4 DYRK1B EDN1 EDN2 EDN3 EDNRB EGF EGFR EIF2AK2 ENG ENPP2 EP300 EPAS1 EPO EPOR ERBB2 ERBB3 ERBB4 EREG ESR1 ESRRA F2R
F2RL1 F2RL3 FAS FASLG FGF1 FGF10 FGF17 FGF18 FGF19 FGF2 FGF5 FGF7 FGF8 FGF9 FGFR1 FGL1 FLT1 FLT3 FLT3LG FLT4 FN1 FOS GAS6 GAST GATA6
GCG GDF15 GDF2 GDF9 GDNF GFER GH1 GH2 GHR GHRH GHRHR GHRL GLI1 GNRH1 GNRH2 GNRHR GP6 GPI GPR143 GRM1 GRN GRPR GZMB HAS2 HBEGF
HCRT HDC HGF HIF1A HLA-G HMGB1 HOTAIR HOXA10 HSD11B1 HSD11B2 HSP90AA2P HSPA4L HSPA9 HYAL2 ICAM1 IDO1 IFIT3 IFNA1 IFNB1 IFNG IGF1 IGF1R IGF2 IGF2R IGFBP2
IGFBP3 IGHE IL10 IL13 IL15 IL17C IL18 IL18R1 IL18RAP IL19 IL1A IL1B IL1R1 IL2 IL21 IL22 IL24 IL27 IL3 IL32 IL33 IL4 IL5 IL6 IL6R
IL7 INHBA INPP5D INS ISG15 ITGA2 ITGA2B ITGA6 ITGAL ITGAV ITGB1 ITGB2 ITGB3 ITGB5 JAK2 JAK3 JUP KDR KIT KITLG KLK3 KLRK1 KNG1 KRAS LAMA5
LEP LEPR LHCGR LHX2 LIF LOC402192 LRP1 LTBP3 LYVE1 MAP3K3 MAP3K7 MAPK1 MAPK14 MAPK3 MAS1 MCL1 MET MIF MIR155 MIR637 MMP1 MMP13 MMP14 MMP2 MMP3
MMP9 MYB NDRG2 NFKB1 NGF NLRP3 NMB NMBR NMU NOS2 NOTCH1 NOX1 NPY NRG1 NRP1 NRP2 NSD2 NTN1 NTN3 NTRK1 NTRK2 NTS NTSR1 OSM P2RX7
P2RY1 P2RY11 P2RY2 PAEP PDE3A PDGFA PDGFB PDPN PELP1 PIK3CA PIK3CG PLA2G2A PLAU PLG PLXNA1 POSTN POU3F2 PPIA PRKCA PRL PRLR PROK2 PRSS3 PTEN PTGER2
PTGER4 PTGFR PTGS1 PTGS2 PTH PTH1R PTHLH PTPRZ1 PTTG1 RELN RET RHOA RHOC RIPK1 RPS6KB1 RUNX2 S100A4 S100P S1PR2 S1PR4 SCUBE3 SDC1 SDC4 SEMA3A SEMA3B
SEMA3G SERPINB4 SERPINE1 SERPINF1 SHH SKI SKIL SMAD1 SMAD3 SMAD5 SMAD6 SMAD7 SNAI1 SNAI2 SORT1 SPARC SPHK1 SPINK1 SPP1 SRGN SST SSTR1 SSTR2 ST2 STAT3
STK11 TAC1 TACR1 TACR2 TEK TERF2IP TERT TGFA TGFB1 TGFB1I1 TGFB2 TGFB3 TGFBR1 TGFBR2 THBS1 TIMP3 TLR2 TLR4 TLR9 TMEFF2 TNF TNFRSF11B TNFRSF13C TNFRSF1A TNFSF10
TNFSF13 TNFSF13B TP53 TRPV3 TYRO3 UCN3 UCP2 VCAM1 VEGFA VEGFC VEGFD VHL VIP VIPR1 WLS WNT10A WNT11 WNT5A XBP1 XIAP YY1 ZEB1 ZEB2

Gene set: autocrine
